# rno-miR-1247-5p

Organism: Rattus norvegicus
Source: miRDB v6.0
Method: targets predicted by MirTarget, scored from 50 to 100; a score above 80 is most likely real

Predicted targets, score 80 to 90 (5):
- Arfgap3 (ARF GTPase activating protein 3)
- Cdca8 (cell division cycle associated 8)
- Fam20c (FAM20C, golgi associated secretory pathway kinase)
- Klhl8 (kelch-like family member 8)
- Poldip3 (DNA polymerase delta interacting protein 3)
